Gene set: MP_ABNORMAL_NEURITE_MORPHOLOGY
Species: Mus musculus
Database: MSigDB 2026.2.Mm, Mammalian Phenotype Ontology
Description: any structural anomaly of a neuronal process, either a dendrite or an axon in vivo, or a filamentous projection from a neuron such as is seen in tissue culture
Exact source: MP:0008415

Members (456):
Clp1, Ephb1, Grid2, Ywhaz, Pcmt1, C1qa, Dnm2, Rps6ka5, Cc2d1a, Lepr, Dscam, Afg3l2, Gprin3, Lpin1, Epha4, Dact1, Zbtb18, Chrng, Hspa5, Herc2, Grin2b, Efnb3, Slc6a4, Arhgap44, Plec,
Nfe2l2, Kif2a, Dusp1, Rab39b, Tsc2, Slc9a1, Gpm6b, Tanc1, Otud7a, L2hgdh, Adap1, Kdm5c, Slc16a3, Bbs1, Parp10, Slc25a46, Pmp22, Cd47, Dlgap2, Elp6, Sbf2, Gldn, Camk1g, Zic5, Mdga2,
Inka2, Pak3, Cacna2d2, Dst, Kif4, Dync1li1, Hivep2, Dnajc30, Syngap1, Htt, Trpv4, Sptan1, Lrrtm1, Rora, Vps35, Epb41l3, Cnp, Sptbn4, Homer1, Srcin1, Supt16, Mapk8ip2, Prkcg, Pcdha9, Cntnap1,
Agrn, Zfp106, Six6, Dgcr8, Mme, Phf21b, Cntn1, Zfp423, Hepacam, Clstn1, Mnx1, Lamp5, Nf2, Mbp, Lrfn2, Plaa, Pik3r4, Crlf3, Chp1, Cmtm5, Hnrnph2, Klhl17, Adgrl3, Camk4, Tubb4a,
Snph, Tmem106b, Micu1, Tbc1d24, Cers1, Mboat7, Prkab1, Apoe, Dhtkd1, Clcn6, Ppfia3, Nrn1, Reep1, Nsmf, Wdr81, Cend1, Lrrk2, Foxo6, Tecr, Tafa5, Pak2, Tmem59, Dbn1, Caprin1, Kel,
Shank2, Mmp24, Trp73, Tlr3, Sema6a, Clcn2, Pla2g6, Rem2, C3, Rock2, Cpeb4, Kidins220, Vcp, Plxna2, Susd4, Sctr, Stmn2, Ighmbp2, Cmya5, Kndc1, Mag, Bcas1, Aatk, Gdap1, Dlg4,
Hapln2, Ccdc88a, Skor2, Lgi4, Tuba1a, Elp2, Prph, Mbd5, Tyrobp, Plxna4, Kif21b, Qki, Vrk3, Rhoq, Slc17a7, L1cam, Ppm1l, Litchi, Garem2, Prex2, Ltn1, Plp1, Grin2d, Gabbr1, Robo2,
Cntf, Gpr88, Psap, Sacs, Avil, Arcn1, Acp2, Dab2ip, Rps6ka3, Twnk, mt-Nd6, Elfn1, Lgi3, Arhgef9, Lama4, Ephb3, Eif2b5, Dnm1l, Cyfip2, Ireb2, Tafa2, Mapt, Nos1, Man2b1, Sez6,
Cd86, Cers2, Zdhhc8, Gal3st1, Adcy3, Abcd2, Prmt8, Bace1, Acbd5, Cav1, Manf, Ptpn13, Rhot1, Robo1, Bdnf, Nptn, Marveld1, Ndrg1, Atp9a, Dpysl2, Srrm4, Nrcam, Kif3b, Rufy3, Frmd5,
Cadps2, Musk, Ank2, Tubb2a, Caln1, Jade2, Stub1, Capza2, Aga, Prkd1, Kalrn, Trim2, Pcdh9, Eif4h, Tmem108, Spart, Pi4k2a, Brd7, Slc12a6, Map1b, Spock3, Hmbs, Dlg3, Fig4, Fa2h,
Pogz, Als2, Atl1, Filip1, Srgap3, Slc1a4, Npc1, Lrrtm3, Galc, Map1a, Atxn1, Stau1, Septin7, Ip6k3, Ctcf, Prx, Setd1a, Rapsn, Arf4, Nedd9, Vegfa, Cyth1, Tmem184b, Tspan7, Fmr1,
Cul3, Zfp804a, Csf1, Gjb1, Isl2, Gprasp2, Coq9, Scn1b, Ntrk2, Sorbs2, Lrrc7, Erbin, Synj1, Nrp2, Gan, Gas1, 1600014C10Rik, Ythdf1, Arhgef6, Dpysl5, Nefh, Sptbn2, Csmd3, Thoc2, Camsap3,
Cpeb3, Cacna1a, Efnb2, Bicd2, Epha7, Zfp212, Borcs5, Mpz, Basp1, Foxp2, Bbs5, Svbp, Adgrg6, Efnb1, Gars1, Bcl2l2, Lmna, Fscn1, Trim32, Ap5z1, Ube3a, Gap43, Mecp2, Dgkg, Hspg2,
Zfp24, Trap1, Mlc1, Ugt8a, Pycr2, Rbfox3, Prss12, Lzts1, Adnp, Scyl1, Il6, Arhgap33, Jam2, Myh10, Ophn1, Cpt1c, Ecpas, Camk2a, Sh3tc2, Bbs4, Sorcs2, Ank3, Ppara, Ldlr, Cldn11,
Gria1, Nmnat2, Mir501, Grn, Gpr158, Git1, Slc39a8, Ntrk1, Stk38l, Chst14, Zbtb20, Trpc3, Slc12a5, Arsa, Vps54, Myt1l, Agtpbp1, Smc3, Nr2f1, Cfap276, Gt(ROSA)26Sor, Mid1, Mtcl1, Ankfy1, Fgf13,
Kcnj6, Nr1d1, Ephb2, Vim, Nfasc, Cpne6, Ebf2, Ccnd2, Pura, Nap1l1, Khdrbs2, Fgd4, Enpp6, Nrdc, Gnpat, Scn1a, Tlr4, Egln3, Zic2, Shank3, Nefl, Nedd4, Dclk1, Calhm2, Efhd1,
Upf3b, Vcan, Rab10, Nefm, Canx, Kansl1, Spg21, Slc17a5, Ube3b, Islr2, Nenf, Rnf13, Dipk1c, Chmp2b, Atm, Actl6b, Spg7, Abca2, Vapb, Kif14, Ehmt1, Pex10, Hnrnpab, Mcf2, Septin8,
Lnx1, Hgs, Klk8, Rnf112, Srgap2, Vrk2, Sema5b, Mvp, Prickle3, Myo5a, Ccr10, Mical1, Klc1, Fezf2, Spast, Gabrb3, Mmp9, Tor1a, Sox10, Xk, Kctd13, Ftsj1, Otc, Kif20b, Grin3a,
Mov10, Nexmif, Lrsam1, Slc9a6, Camsap2, Dnm1
